GO term: epigenetic programming of gene expression
Species: Mus musculus
Database: Gene Ontology annotations
Description: A epigenetic process that happens during embryonic development that modulates gene expression potential at later stages of development of the organism, including the adult. Epigenetic regulation takes place via chromatin remodeling either by modifying higher order chromatin fiber structure, nucleosomal histones, or cytosine DNA methylation.
Identifier: GO:0043045
Parent terms: is a epigenetic regulation of gene expression
Child terms with annotated genes: epigenetic programming in the zygotic pronuclei (18); genomic imprinting (28)
Aspect: biological process
Evidence codes: IGI genetic interaction; IMP mutant phenotype

Genes annotated directly (5):
- Dnmt1 (DNA methyltransferase 1): acts upstream of or within, IMP PMID:1606615; IGI with Dnmt3b, Dnmt3a PMID:27841881 | acts upstream of or within positive effect, IMP (part of negative regulation of gene expression) PMID:29117290
- Dnmt3a (DNA methyltransferase 3A): acts upstream of or within, IGI with Dnmt3b PMID:10555141; IMP PMID:20385583; IGI with Dnmt3b, Dnmt1 PMID:27841881
- Dnmt3b (DNA methyltransferase 3B): acts upstream of or within, IGI with Dnmt3a PMID:10555141; IGI with Dnmt3a, Dnmt1 PMID:27841881
- Trim28 (tripartite motif-containing 28): acts upstream of or within, IMP PMID:22442485
- Zdbf2 (zinc finger, DBF-type containing 2): acts upstream of or within, IMP PMID:27841881

Further genes annotated to more specific terms (39):
Dcaf13 Mycn a Kcnq1ot1 Mecp2 Tle6 Prmt7 Arid4a Zfp445 Gsk3b Prdm14 Zfp42 Tet3 Dnmt3l Eed Smchd1 Morc1 Stpg4 Cdkn1c Mta2 Arid4b Pik3ca Gabrb3 Axin1 Zfp57
Gsk3a Padi6 Hymai Ddb1 Tet1 Kdm1b Gnas Ctcfl Suv39h2 Dppa3 Ctcf Mettl23 Ndn Suv39h1
